HP_FATIGABLE_WEAKNESS_OF_SWALLOWING_MUSCLES
Homo sapiens, MSigDB 2026.2.Hs, Human Phenotype Ontology

Fatigable weakness of swallowing muscles. A type of weakness of the muscles involved in swallowing that occurs after a muscle group is used and lessens if the muscle group has some rest. That is, there is diminution of strength with repetitive muscle actions. [HPO_CONTRIBUTOR:UK_rheller, PMID:17986328]

Exact source: HP:0030195

Members (39):
FIG4, GLT8D1, DAO, LRP12, CHMP2B, FUS, SOD1, UBQLN2, HNRNPA1, OPTN, MT-CO3, ATXN2, TBK1, TREM2, MT-CO1, SQSTM1, VAPB, TARDBP, NEK1, TAF15, GLE1, CFAP410, NEFH, ANXA11, LPIN1,
ERBB4, ANG, PFN1, MATR3, OBSCN, PRPH, MTM1, DKK1, VCP, CCNF, UNC13A, DCTN1, COA8, CHCHD10
